Disease: Griscelli syndrome type 3
Species: Rattus norvegicus
Database: Rat Genome Database disease ontology annotations
Description: A Griscelli syndrome characterized by isolated silvery gray sheen of the hair and hypopigmentation of the skin that has material basis in mutation in the MLPH or MYO5A genes.
Identifier: DOID:0060834
Synonyms: Griscelli-Prunieras syndrome type 3; Griscelli-Pruniéras syndrome type 3; GS3; Hypomelanosis with no immunologic or neurologic manifestations; MLPH-RELATED CONDITION
Parent terms: is a Griscelli syndrome
Evidence codes: ISO sequence orthology

Genes annotated directly (1):
- Mlph (melanophilin): ISO from CTD; ISO from OMIM; ISO from ClinVar PMID:22711375
